# response to unfolded protein

Organism: Caenorhabditis elegans
Source: Gene Ontology annotations
Aspect: biological process
Evidence codes: IEA electronic annotation; IGI genetic interaction; IMP mutant phenotype

Any process that results in a change in state or activity of a cell or an organism (in terms of movement, secretion, enzyme production, gene expression, etc.) as a result of an unfolded protein stimulus.

Genes annotated directly (3):
- jamp-1 (JNK1/MAPK8-associated membrane protein homolog): involved in, IEA
- kgb-1 (GLH-binding kinase 1): involved in, IGI with vhp-1 (happens during WBls:0000041) PMID:22554143
- vhp-1 (Tyrosine-protein phosphatase vhp-1;protein-tyrosine-phosphatase): involved in, IGI with kgb-1 (happens during WBls:0000041) PMID:22554143; IMP (happens during WBls:0000041) PMID:22554143

Further genes annotated to more specific terms (193):
dcp-66, cht-1, pdi-2, hsp-16.48, hda-1, lin-40, hut-1, cbp-3, cdc-48.2, R12E2.13, ech-3, F52B11.2, pqn-2, let-607, R02D3.8, pqn-54, abu-7, hsp-16.11, ubxn-1, pqn-90, xbp-1, D2096.6, F57B9.3, ero-1, F38B6.6,
ubc-13, ckb-2, bca-1, sel-1, skn-1, fbxa-60, frpr-11, gly-5, hsp-4, uggt-2, pqn-79, dsc-4, gfat-1, F54C8.7, irld-6, zip-3, rer-1, C36B7.6, rtcb-1, flp-2, F10C2.5, imp-2, sox-2, spcs-3, tbb-6,
fipr-24, abu-11, Y41C4A.11, erd-2.1, ile-1, serp-1.2, Y105E8A.2, ger-1, rnf-121, pqn-71, lin-53, pqn-74, snap-1, dnj-7, F18H3.4, gst-1, dpy-18, unc-68, pqn-57, sec-11, C14B9.2, tmbi-4, haf-1, tag-353, fis-2,
abu-15, rfgp-2, ostb-1, idpc-5, crt-1, abu-10, hsp-6, nas-38, clec-67, F48E8.4, F32D8.7, hsp-16.1, T13C5.6, fbxb-53, abu-6, dnj-28, dhhc-10, dnj-27, pek-1, cnx-1, lec-8, col-89, sdz-35, cup-2, acl-12,
pqn-76, lonp-1, serp-1.1, nsf-1, T14G8.3, Y54G2A.18, pdi-6, R07E5.7, abu-1, ulp-4, crld-1, warf-1, pdi-1, idpp-9, T24H7.2, hsp-16.49, vsra-1, Y38F1A.2, abu-8, atf-6, pqn-16, abu-4, pept-2, hsp-60, manf-1,
spcs-1, dve-1, rrf-2, hrdl-1, abu-9, nlp-28, rfgp-1, gad-3, ubl-5, sec-22, lgmn-1, arl-6, ckb-4, idpc-2, sca-1, F46C5.9, tmed-1, ced-1, clec-121, mpdu-1, pqn-91, abu-5, catp-3, hsp-3, hsp-70,
sec-12, srp-7, gale-1, F41B4.3, der-2, acs-11, stc-1, spcs-2, ggtb-1, T20D4.7, abu-2, lips-11, bus-5, bre-1, Y41E3.8, Y5H2A.4, sel-11, rft-2, pqn-78, ZC506.1, mals-1, sre-23, gst-38, T09D3.3, C47E12.3,
appg-2, apy-1, tag-335, ZK1307.8, T06D8.9, F22E5.6, cutc-1, cdr-4, ire-1, uggt-1, clpp-1, cdkr-3, atfs-1, ZC168.2, col-109, gcn-2, Y58A7A.5, hsp-16.41

Identifier: GO:0006986
Parent terms: is a response to topologically incorrect protein
Child terms with annotated genes: cellular response to unfolded protein (193)
